EGR1 (early growth response 1)
Homo sapiens, ChEA3 tissue library, ovary

Content: genes co-expressed with the factor in samples of this tissue

Co-expressed genes (300):
FOS, FOSB, ZFP36, KLF6, NR4A1, JUN, PTGS2, EGR2, SEMA3A, UGP2, FKBP5, HPCAL4, TAB3, TCAF1, ZFAND5, C3orf36, NPTX2, NR5A2, TNFSF11, KLHL4, DHCR24, WIPF3, PRKAR2B, APPL2, CITED1,
NREP, PPP1R15B, SLCO2A1, PLP1, SLC46A3, RTL9, PORCN, DPYSL3, SFRP5, PXYLP1, GLDN, NPY2R, TMEM200A, SORBS2, ATP1A1, EGR3, SLC47A1, CPM, GASK1B, TECRL, BNIP3L, SLC6A6, IL6ST, MBOAT4, TMEM229A,
NT5C1A, SRPX, KIF13B, RDX, WI2-1896O14.1, SPHKAP, GREB1, MFSD6, CD99, ZEB2, HSD11B1, RP11-364B14.3, LDLR, CTB-50E14.5, ARHGAP20, ZNF275, GARIN4, DCAF12L2, STAR, ALDH3A2, SMARCA1, ST3GAL4, FOXO1, PLA2G4A, MAP3K5,
RUNX2, RP11-1113L8.2, RPL17P46, AQP2, PWWP3B, HSD3B2, AADAC, GSTA4, CUL4B, MCL1, BMP3, HS2ST1, FHOD3, ELK1, TMEM229B, ECE1, RHBDD2, PRKCH, PRRG1, HSPB3, RP11-815D16.1, ACAN, RP11-217F16.1, PRKX, MORF4L2,
NOBOX, RP5-1055C14.6, ACSL4, GPC6, FLRT2, TIMP1, CST2, RP1-229K20.5, ELOVL5, EGR4, LINGO2, WASF1, FNDC4, MGARP, CMAS, ADAMTS9, THBS4, TMX4, FDX1, ZNF189, AMOTL1, OCRL, FLVCR2, RGL1, ANKRD22,
SMIM3, NFIL3, RAPGEF4, CCDC69, LRAT, GAPDHP74, CSDC2, GATA6, TGM4, C1orf141, C11orf96, SERINC3, LCN9, AC110754.3, NUDT16, RAB20, BTG2, ADORA2BP1, ENTPD6, DIRAS3, RPL7P19, PEG3, HIF1A, DUSP6, AC013461.1,
ALAD, RHOU, ITPR1, DUSP1, KLF4, RPL21P133, UBE2FP1, CYP51A1P2, HSD3BP1, ELAPOR2, INHA, TMEM150C, FGFBP2, GATA4, HSPG2, RP11-12D5.2, PCSK6, BBS12, RP11-809N8.5, ARMCX3, NECAB2, TNFAIP3, SERINC1, CSGALNACT1, LL0XNC01-37G1.2,
TOX2, GREB1L, MTMR2, PTPRN, ARFGAP3, ADPRH, SIMC1, SGK1, CHST3, TMEM37, GPC1, VCF1, CCKBR, TCEAL1, PPP3CA, SDK1, ARL6IP1, SCARB1, RBM22, WDR44, SAMHD1, SCML2P2, CHST7, KLF10, STOM,
NDFIP1, MSMO1, PTGES, PCNX1, PPP1R15A, SCD, JCAD, PLEKHH1, CYP11A1, GRB14, SYN1, AMMECR1, ME2, MERTK, PHF10, RAB11FIP3, KL, PKP2, ARL5AP3, SUN2, CYP51A1, NPR3, USP13, MRO, C2CD2,
FGF12, RNF14, RP11-498D10.8, LPL, CITED2, AREG, JUNB, PSAP, LPCAT3, LRRC8A, HDC, CALM1, FUT4, MEIS3P2, NSG1, HMGCR, RP11-446H18.1, AOC3, POT1, SMC6, TFE3, SRPX2, TRPC3, WNK3, ARHGAP6,
TMEM164, NCOA1, ACSS3, ZDHHC9, MTCO1P39, DCAF8L2, RBP1, ACE2, SMIM14, RP11-3B12.4, TCAF2P1, HMGCS1, ATP6V1D, PRKCA, MMP19, CTB-16J4.1, ARHGEF6, CRISPLD2, SLC7A4, IRAK3, TMEM87A, GRAMD1B, LACC1, CELA2B, CCBE1,
GK, RP1-206D15.5, MRAP, RP11-155G14.5, CYP19A1, PTPRH, NTS, LHCGR, MMD, UBXN4, CCDC184, CYP2AB1P, RHOB, UBA1, PER1, KIAA1191, PPM1H, ACSS1, UFSP2, TMEM120A, LRRC8C, EAF1, TRAFD1, ZFP36L1, ING1
